# positive regulation of receptor catabolic process

Organism: Mus musculus
Source: Gene Ontology annotations
Aspect: biological process
Evidence codes: IEA electronic annotation; IMP mutant phenotype; ISO sequence orthology

Any process that activates or increases the frequency, rate or extent of receptor catabolic process.

Genes annotated directly (7):
- Git1 (GIT ArfGAP 1): involved in, ISO
- Itch (itchy, E3 ubiquitin protein ligase): involved in, IEA; ISO
- Laptm5 (lysosomal-associated protein transmembrane 5): involved in, IMP (has input B cell receptor complex; occurs in splenocyte) PMID:20519653
- Dtx3l (deltex 3-like, E3 ubiquitin ligase): involved in, IEA; ISO
- Hamp (hepcidin antimicrobial peptide): involved in, ISO
- Hamp2 (hepcidin antimicrobial peptide 2): involved in, ISO
- Ptpn1 (protein tyrosine phosphatase, non-receptor type 1): involved in, IEA; ISO

Further genes annotated to more specific terms (3):
- Abca2 (ATP-binding cassette, sub-family A member 2)
- Apoe (apolipoprotein E)
- Pcsk9 (proprotein convertase subtilisin/kexin type 9)

Identifier: GO:2000646
Synonyms: positive regulation of receptor breakdown; positive regulation of receptor catabolism; positive regulation of receptor degradation
Parent terms: is a positive regulation of catabolic process; is a positive regulation of macromolecule metabolic process; is a regulation of receptor catabolic process
Regulates: positively regulates receptor catabolic process
Child terms with annotated genes: positive regulation of low-density lipoprotein particle receptor catabolic process (3)
